internal peptidyl-lysine acetylation
Mus musculus, miEAA, miRPathDB GO Biological process mature

microRNAs (2):
- mmu-miR-3078-5p
- mmu-miR-3086-3p
